Organism: Escherichia coli K-12 MG1655
Source: iModulonDB, dataset precise815
Method: independent component analysis of an RNA expression compendium
Expression variance explained: 0.57%

Member genes:
- yahM (b0327): uncharacterized protein YahM
- ybbC (b0498): PF15631 family protein YbbC [Function unknown]
- appY (b0564): DNA-binding transcriptional activator AppY [Transcription]
- ybfB (b0702): uncharacterized protein YbfB
- ybgU (b4735): protein YbgU
- ymfD (b1137): e14 prophage; putative SAM-dependent methyltransferase [Coenzyme transport and metabolism]
- sieB (b1353): Rac prophage; phage superinfection exclusion protein
- ynaM (b4744): Rac prophage; protein YnaM
- ydcD (b1457): uncharacterized protein YdcD
- ynfT (b4748): Qin prophage; protein YnfT
- gnsB (b1550): Qin prophage; protein GnsB [Function unknown]
- cspB (b1557): Qin prophage; cold shock-like protein CspB [Transcription]
- wbbL (b4571): interrupted rhamnosyltransferase WbbL
- wbbK (b2032): putative lipopolysaccharide biosynthesis protein [Cell wall/membrane/envelope biogenesis]
- wbbJ (b2033): putative acyl transferase [Function unknown]
- wbbI (b2034): beta-1,6-galactofuranosyltransferase [Cell wall/membrane/envelope biogenesis]
- wbbH (b2035): putative O-antigen polymerase [RNA processing and modification]
- glf (b2036): UDP-galactopyranose mutase [Translation, ribosomal structure and biogenesis]
- rfbX (b2037): polyisoprenol-linked O-antigen repeat unit flippase [Function unknown]
- rfbC (b2038): dTDP-4-dehydrorhamnose 3,5-epimerase [Nucleotide transport and metabolism]
- rfbA (b2039): dTDP-glucose pyrophosphorylase [Cell wall/membrane/envelope biogenesis]
- yfdI (b2352): CPS-53 (KpLE1) prophage; serotype specific glucosyl transferase
- yfjW (b2642): CP4-57 prophage; uncharacterized protein YfjW
- ygeN (b2858): putative type III secretion system protein
- gadE (b3512): DNA-binding transcriptional activator GadE [Transcription]
- waaL (b3622): O-antigen ligase [Cell wall/membrane/envelope biogenesis]
- waaU (b3623): putative ADP-heptose:LPS heptosyltransferase 4 [Cell wall/membrane/envelope biogenesis]
- waaZ (b3624): lipopolysaccharide core biosynthesis protein WaaZ [Translation, ribosomal structure and biogenesis]
- waaY (b3625): lipopolysaccharide core heptose (II) kinase [Signal transduction mechanisms]
- waaJ (b3626): UDP-glucose:(glucosyl)LPS alpha-1,2-glucosyltransferase [Cell wall/membrane/envelope biogenesis]
- waaO (b3627): UDP-D-glucose:(glucosyl)LPS alpha-1,3-glucosyltransferase [Cell wall/membrane/envelope biogenesis]
- waaB (b3628): UDP-D-galactose:(glucosyl)lipopolysaccharide-1,6-D-galactosyltransferase [Cell wall/membrane/envelope biogenesis]
- waaS (b3629): lipopolysaccharide core biosynthesis protein [Cell wall/membrane/envelope biogenesis]
- yigF (b3817): DUF2628 domain-containing protein YigF [Function unknown]
- ytiD (b4721): protein YtiD

iModulon: LPS iModulon
Category: Extracellular Structures
